# negative regulation of TRAIL-activated apoptotic signaling pathway (GO:1903122)

Organism: Homo sapiens
Source: miEAA, GO Annotations indirect mature

microRNAs (12):
hsa-miR-135b-3p, hsa-miR-203a-3p, hsa-miR-222-3p, hsa-miR-26b-5p, hsa-miR-3674, hsa-miR-3929, hsa-miR-4438, hsa-miR-4478, hsa-miR-5680, hsa-miR-6806-5p, hsa-miR-92a-3p, hsa-miR-92b-3p
